Organism: Sus scrofa
Source: Gene Ontology annotations
Aspect: biological process
Evidence codes: IEA electronic annotation

Genes annotated directly (1):
- CNTN2 (contactin 2): involved in, IEA

Further genes annotated to more specific terms (3):
- LRP4 (LDL receptor related protein 4)
- NLGN1 (neuroligin 1)
- NLGN3 (neuroligin 3)

GO term: presynaptic membrane organization
A process which results in the assembly, arrangement of constituent parts, or disassembly of a presynaptic membrane, including any proteins associated with the membrane, but excluding other cellular components. A presynaptic membrane is a specialized area of membrane of the axon terminal that faces the plasma membrane of the neuron or muscle fiber with which the axon terminal establishes a synaptic junction.
Identifier: GO:0097090
Synonyms: pre-synaptic membrane organization; presynaptic membrane organisation
Parent terms: is a membrane organization; part of synapse organization
Child terms with annotated genes: presynaptic membrane assembly (3)
